# methylcrotonoyl-CoA carboxylase complex

Organism: Xenopus tropicalis
Source: Gene Ontology annotations
Aspect: cellular component
Evidence codes: IBA biological aspect of ancestor

A protein complex capable of methylcrotonoyl-CoA carboxylase activity. In mammals, it is a mitochondrial complex comprising a dodecamer of 6 alpha and 6 beta subunits: MCCC-alpha has a covalently bound biotin essential for the ATP-dependent carboxylation; MCCC-beta possesses carboxyltransferase activity which presumably is essential for binding to 3-methylcrotonyl-CoA.

Genes annotated directly (2):
- LOC100497391: part of, IBA
- mccc2 (methylcrotonyl-CoA carboxylase subunit 2): part of, IBA

Identifier: GO:1905202
Parent terms: is a catalytic complex
